Slc1a2
Mus musculus, miEAA, miRTarBase mature

microRNAs (27):
mmu-miR-1306-5p, mmu-miR-181a-5p, mmu-miR-199a-3p, mmu-miR-199b-3p, mmu-miR-297a-5p, mmu-miR-297b-5p, mmu-miR-297c-5p, mmu-miR-301b-3p, mmu-miR-3100-3p, mmu-miR-335-3p, mmu-miR-377-3p, mmu-miR-448-3p, mmu-miR-466d-5p, mmu-miR-466h-5p, mmu-miR-466i-5p, mmu-miR-466j, mmu-miR-466k, mmu-miR-466l-5p, mmu-miR-466m-5p, mmu-miR-466n-5p, mmu-miR-471-3p, mmu-miR-488-3p, mmu-miR-542-3p, mmu-miR-669i, mmu-miR-669j,
mmu-miR-669m-5p, mmu-miR-7b-5p
